Spasm
Homo sapiens, Enrichr library DisGeNET

Set type: genes associated with a disease
Resource: https://www.disgenet.org

Genes (21):
ADRB2 ALDH5A1 CDKL5 GAD2 GCG GCH1 GNE KCNA1 NOS3 OXT PDE10A PON1 PSAP REM1 SCN8A SGCD SLC2A1 SLC9A6 STXBP1 TOR1A YME1L1
